# TG(22:0/18:0/20:2n6)

Organism: Homo sapiens
Source: Harmonizome dataset HMDB Metabolites of Enzymes
Set type: metabolite
Association: protein-metabolite associations by manual literature curation
Measurement: association by literature curation

Genes (34):
PNPLA4, PNLIP, CPT1A, CPT1B, CPT2, MOGAT1, LIPF, LIPE, MTTP, DGAT1, APOC3, PLB1, APOB, CD36, APOA1, LPL, CEL, P4HB, PNPLA3, PNLIPRP1, LIPG, MOGAT3, CES1, MOGAT2, DGAT2,
PNLIPRP2, CETP, LIPA, APOE, APOA4, APOA5, MGLL, LIPC, SLC27A1

Link: http://www.hmdb.ca/metabolites/HMDB46343
